Organism: Homo sapiens
Source: ChEA3 tissue library, innate immunity
Content: genes co-expressed with the factor in samples of this tissue

Co-expressed genes (300):
PRR32 SP9 FOXL2 SPATA31F3 KNOP1P1 NBPF4 SMAP2 YBX1P1 HMGA1P1 INAVA TDO2 CARS1P2 MAGEB2 OTX1 XAGE1A ZFP69B COL9A2 BARX1 PINLYP RLF CAP1 DCAF12L1 TWIST1 FOXE1 CTD-2620I22.2
APOC2 ULBP2 AGT SLC25A24P2 SPATA31F2P NFYC TMTC1 SHOX2 ZMPSTE24 XAGE1B PRR16 SQLE CITED4 ZNF280A RP11-550F7.1 CCL21 PCDHGA11 ROBO4 DYNLT5 PPP1R2P4 BMP8B RAB11FIP5 TTC29 SPA17 YBX1
PKDCC P3H1 C3orf80 MTSS1 NKX2-4 AR ERMAP ZFP69 RP11-201K10.3 TBX18 SLC39A14 NBPF6 CYP19A1 ISM1 KLHL38 CSPG4P13 FOXJ3 PPT1 ALX4 RP11-685B14.3 HMGA1 EXO5 MFSD2A IGFBP3 NOMO1
DMRT3 FTH1P15 SLC22A31 DMRT2 CMYA5 SPNS2 SATB2 UCN2 DUSP9 SHANK1 PCDH20 RP11-347H15.1 VAV3 TBX15 ADAMTS8 MYEOV RFX8 KCNQ4 RP11-726G23.10 HSPE1P3 ZNF684 TRPM8 RGS16 PABPC4 ALKAL1
NT5E ADCY8 ADPRHL1 ADAMTS15 FOXD1 AC255361.1 NRG1 NT5C1A GLUD2 WIPF3 RP11-3J10.7 PTGS1 NBPF22P TRIT1 SZT2 NOS2 RPS6KA2 ZNF736P10Y GABRR2 NTSR1 KDM4A SPATA9 TXNP5 NKX3-2 BHLHE22
EI24 HMGN2P6 PPFIBP1 B4GALT3 CTPS1 RP11-488L18.4 RP11-889L3.4 DUSP7 MSL3B NRGN VSIG2 PPCS ITGA5 PCDHB6 LRRC3B ABCC6 COX6A1P2 RP11-314A20.1 FAM216B RP5-1052I5.2 HDGF LANCL3 CPNE2 CACNA1E MLNR
CSPG4 MEIOB PCDHB8 MMP8 RP11-403I13.9 ERLIN2 ZNF117 ENTR1P2 GGTLC4P KRT18P32 LPAR4 RPL13AP5 RGS13 SYNJ2 PPIE RIMS3 FAM91A3P SLC20A1 CCDC144NL PEX5L CDC42SE1 MAP3K7CL SRF HSPB3 PRAME
WWC2 STK10 XRCC1 DPEP1 GPC3 PCM1 SLC41A1 OXCT2 SLC20A2 ULBP3 RPL12P38 KIF17 C5AR2 HSPB7 MYO1E VASP HDAC9 BX842568.2 HMGN2P3 FXYD6P2 RNASEH1P1 ZNF697 MMP14 HEYL TSPYL5
FBXO28 ARHGAP30 PFKFB4 SASH1 SPRY2 POLR3D KCNIP2 AMY1C SLC2A1 DUSP14 DLX4 SLC17A7 PCSK6 RP11-388K12.3 CDK20 DAZL CCND1 FAM86B3P ATP8B2 WDR26 CDK6 SDC2 GIPC3 TGFB3 SLC45A3
RP11-244F12.1 RP11-488L18.6 SACK1H CES2 SPTLC1P1 PPARD HYOU1 RP11-353N4.5 WT1 UBE2Q1 RP3-342P20.2 TUT7 RTL3 TBL2 MID1IP1 GNRHR2P1 RARG HYDIN2 COL6A1 LASP1 NOMO2 RASD2 APBB1IP NOMO3 RAB17
MFSD2B TBX20 NID1 CD109 ATP6V1B1 BNIP3P2 TBX2 HMGN2P15 TMT1B SHC1 HS3ST3A1 DUXAP4 PRRC2A DUSP6 P3H2 PDE1B FIBCD1 ATF6B PTPRK IRGQ TNNI3K MARVELD1 POU2F2 TAF5L MEF2D
SSR2 MCFD2 CTD-3148I10.9 TMEM184C LIMS1 CBS SCMH1 MSN RECK MAK16 APOC4-APOC2 RP11-321N4.5 NPIPA3 DENND3 ARF1 MEIS3P2 TMEM61 RADX TRPC5OS TACC2 TMPRSS11F CHSY1 RP11-603J24.9 FANCE ADRB1

Transcription factor: NKX6-1 (NK6 homeobox 1)
